MGP
Homo sapiens, miEAA, miRTarBase mature

microRNAs (2):
hsa-miR-26b-5p, hsa-miR-335-5p
